CLK1 (CDC like kinase 1)
Homo sapiens, KEA3, Cheng.KSIN library

Content: kinase-substrate interactions compiled by Cheng and colleagues

Substrates (33):
- ABL1 (ABL proto-oncogene 1, non-receptor tyrosine kinase)
- ANKS1A (ankyrin repeat and sterile alpha motif domain containing 1A)
- BARX1 (BARX homeobox 1)
- CBL (Cbl proto-oncogene)
- CSRP3 (cysteine and glycine rich protein 3)
- ETS1 (ETS proto-oncogene 1, transcription factor)
- GMEB1 (glucocorticoid modulatory element binding protein 1)
- HDAC8 (histone deacetylase 8)
- HSFY1 (heat shock transcription factor Y-linked 1)
- MDM4 (MDM4 regulator of p53)
- NEUROD1 (neuronal differentiation 1)
- PMF1 (polyamine modulated factor 1)
- PNMA1 (PNMA family member 1)
- PPP1R13L (protein phosphatase 1 regulatory subunit 13 like)
- PPP2R5D (protein phosphatase 2 regulatory subunit B'delta)
- PSMC3 (proteasome 26S subunit, ATPase 3)
- PTPN1 (protein tyrosine phosphatase non-receptor type 1)
- RCHY1 (ring finger and CHY zinc finger domain containing 1)
- RNASEH2C (ribonuclease H2 subunit C)
- RPA2 (replication protein A2)
- SNRNP70 (small nuclear ribonucleoprotein U1 subunit 70)
- SRPK1 (SRSF protein kinase 1)
- SRSF1 (serine and arginine rich splicing factor 1)
- SRSF2 (serine and arginine rich splicing factor 2)
- SRSF6 (serine and arginine rich splicing factor 6)
- TOX (thymocyte selection associated high mobility group box)
- TRIM28 (tripartite motif containing 28)
- VHL (von Hippel-Lindau tumor suppressor)
- ZMAT2 (zinc finger matrin-type 2)
- ZNF396 (zinc finger protein 396)
- ZNF471 (zinc finger protein 471)
- ZNF765 (zinc finger protein 765)
- ZSCAN18 (zinc finger and SCAN domain containing 18)
